Organism: Homo sapiens
Source: Enrichr library lncHUB lncRNA Co-Expression
Set type: genes whose expression correlates most with the named gene across public RNA-seq samples
Resource: https://amp.pharm.mssm.edu/lnchub/

Genes (100):
- ABCD1 (ATP binding cassette subfamily D member 1)
- ACCSL (1-aminocyclopropane-1-carboxylate synthase homolog (inactive) like)
- ACOT7 (acyl-CoA thioesterase 7)
- ALX1 (ALX homeobox 1)
- AP5B1 (adaptor related protein complex 5 subunit beta 1)
- BCL2A1 (BCL2 related protein A1)
- BTN2A2 (butyrophilin subfamily 2 member A2)
- C10orf90 (chromosome 10 open reading frame 90)
- CA14 (carbonic anhydrase 14)
- CABLES1 (Cdk5 and Abl enzyme substrate 1)
- CAPN3 (calpain 3)
- CC2D1B (coiled-coil and C2 domain containing 1B)
- CDK2 (cyclin dependent kinase 2)
- CEP295NL (CEP295 N-terminal like)
- CHCHD6 (coiled-coil-helix-coiled-coil-helix domain containing 6)
- CLCN7 (Cl-/H+ antiporter 7)
- CSK (C-terminal Src kinase)
- CTNS (cystinosin, lysosomal cystine transporter)
- CTSZ (cathepsin Z)
- CYB561A3 (cytochrome b561 family member A3)
- CYTH3 (cytohesin 3)
- DTNBP1 (dystrobrevin binding protein 1)
- EMP3 (epithelial membrane protein 3 (MAM blood group))
- EXTL1 (exostosin like glycosyltransferase 1)
- FAM53B (family with sequence similarity 53 member B)
- FAM78A (family with sequence similarity 78 member A)
- FERMT3 (FERM domain containing kindlin 3)
- FMN1 (formin 1)
- GAPDHS (glyceraldehyde-3-phosphate dehydrogenase, spermatogenic)
- GLMP (glycosylated lysosomal membrane protein)
- GPR137B (G protein-coupled receptor 137B)
- GPR143 (G protein-coupled receptor 143)
- GPSM3 (G protein signaling modulator 3)
- GYPC (glycophorin C (Gerbich blood group))
- HPS4 (HPS4 biogenesis of lysosomal organelles complex 3 subunit 2)
- IL12RB1 (interleukin 12 receptor subunit beta 1)
- IL12RB2 (interleukin 12 receptor subunit beta 2)
- IL16 (interleukin 16)
- IRF4 (interferon regulatory factor 4)
- ITPKB (inositol-trisphosphate 3-kinase B)
- KCNAB2 (potassium voltage-gated channel subfamily A regulatory beta subunit 2)
- KIAA0930 (KIAA0930)
- LPXN (leupaxin)
- LZTS1 (leucine zipper tumor suppressor 1)
- MAD1L1 (mitotic arrest deficient 1 like 1)
- MAN2B1 (mannosidase alpha class 2B member 1)
- MAP3K11 (mitogen-activated protein kinase kinase kinase 11)
- MC1R (melanocortin 1 receptor)
- MED15 (mediator complex subunit 15)
- MFSD12 (major facilitator superfamily domain containing 12)
- MGAT5B (alpha-1,6-mannosylglycoprotein 6-beta-N-acetylglucosaminyltransferase B)
- MITF (melanocyte inducing transcription factor)
- MLANA (melan-A)
- MMP17 (matrix metallopeptidase 17)
- MYO9B (myosin IXB)
- NRROS (negative regulator of reactive oxygen species)
- NSG1 (neuronal vesicle trafficking associated 1)
- OCA2 (OCA2 melanosomal transmembrane protein)
- PARVB (parvin beta)
- PAX3 (paired box 3)
- PIK3CD (phosphatidylinositol-4,5-bisphosphate 3-kinase catalytic subunit delta)
- PLEKHM2 (pleckstrin homology and RUN domain containing M2)
- PLEKHO2 (pleckstrin homology domain containing O2)
- PLXNC1 (plexin C1)
- PMEL (premelanosome protein)
- PPT2 (palmitoyl-protein thioesterase 2)
- PSEN2 (presenilin 2)
- RAB38 (RAB38, member RAS oncogene family)
- RANBP10 (RAN binding protein 10)
- RAPGEF1 (Rap guanine nucleotide exchange factor 1)
- RENBP (renin binding protein)
- RGS20 (regulator of G protein signaling 20)
- RUNX3 (RUNX family transcription factor 3)
- SIRPA (signal regulatory protein alpha)
- SLC24A5 (solute carrier family 24 member 5)
- SLC45A2 (solute carrier family 45 member 2)
- SLC6A17 (solute carrier family 6 member 17)
- SNCA (synuclein alpha)
- SNX8 (sorting nexin 8)
- SOX10 (SRY-box transcription factor 10)
- ST3GAL4 (ST3 beta-galactoside alpha-2,3-sialyltransferase 4)
- STAT5A (signal transducer and activator of transcription 5A)
- STK10 (serine/threonine kinase 10)
- TBC1D16 (TBC1 domain family member 16)
- TEKTIP1 (tektin bundle interacting protein 1)
- TFAP2A (transcription factor AP-2 alpha)
- TNFRSF14 (TNF receptor superfamily member 14)
- TPP1 (tripeptidyl peptidase 1)
- TRIM63 (tripartite motif containing 63)
- TRPM1 (transient receptor potential cation channel subfamily M member 1)
- TRPV2 (transient receptor potential cation channel subfamily V member 2)
- TSPAN10 (tetraspanin 10)
- TSPAN4 (tetraspanin 4)
- TYR (tyrosinase)
- VAT1 (vesicle amine transport 1)
- VPS18 (VPS18 core subunit of CORVET and HOPS complexes)
- VPS33B (VPS33B late endosome and lysosome associated)
- WDR81 (WD repeat domain 81)
- WIPI1 (WD repeat domain, phosphoinositide interacting 1)
- ZFYVE26 (zinc finger FYVE-type containing 26)

Gene list: LINC01824
